# glycoprotein endo-alpha-1,2-mannosidase activity

Organism: Xenopus tropicalis
Source: Gene Ontology annotations
Aspect: molecular function
Evidence codes: IEA electronic annotation

Catalysis of the hydrolysis of the terminal alpha-glucosyl-(1,3)-mannosyl unit from Glc-Man(9)-(GlcNAc)(2) oligosaccharide component of the glycoprotein produced in the Golgi membrane.

Genes annotated directly (2):
- manea (mannosidase, endo-alpha): enables, IEA
- maneal (mannosidase, endo-alpha-like): enables, IEA

Identifier: GO:0004569
Parent terms: is a alpha-mannosidase activity
